Gene set: Persistent Vegetative State
Species: Homo sapiens
Database: Harmonizome dataset DisGeNET Gene-Disease Associations
Link: https://www.disgenet.org/browser/0/1/0/C0242670
Set type: disease
Association: gene-disease associations curated from genetic association studies
Measurement: genetic association by data aggregation from genome-wide association and other genetic association studies

Genes (15):
- ASAP2 (ArfGAP with SH3 domain, ankyrin repeat and PH domain 2)
- PAPOLA (poly(A) polymerase alpha)
- ACP3 (acid phosphatase 3)
- REG3A (regenerating family member 3 alpha)
- NTRK1 (neurotrophic receptor tyrosine kinase 1)
- CD68 (CD68 molecule)
- AVP (arginine vasopressin)
- ASAP1 (ArfGAP with SH3 domain, ankyrin repeat and PH domain 1)
- MTPAP (mitochondrial poly(A) polymerase)
- TUSC2 (tumor suppressor 2, mitochondrial calcium regulator)
- SOX10 (SRY-box transcription factor 10)
- TP53 (tumor protein p53)
- GPBAR1 (G protein-coupled bile acid receptor 1)
- PDAP1 (PDGFA associated protein 1)
- MRPS30 (mitochondrial ribosomal protein S30)
